Organism: Homo sapiens
Source: miEAA, miRTarBase mature

microRNAs (43):
- hsa-let-7e-5p
- hsa-miR-1236-3p
- hsa-miR-18a-3p
- hsa-miR-1913
- hsa-miR-1915-3p
- hsa-miR-2276-5p
- hsa-miR-3175
- hsa-miR-3183
- hsa-miR-3189-5p
- hsa-miR-320a-3p
- hsa-miR-324-3p
- hsa-miR-361-5p
- hsa-miR-4252
- hsa-miR-4446-5p
- hsa-miR-4701-5p
- hsa-miR-4716-3p
- hsa-miR-4723-3p
- hsa-miR-4723-5p
- hsa-miR-4755-5p
- hsa-miR-4758-3p
- hsa-miR-5003-3p
- hsa-miR-5006-3p
- hsa-miR-5195-5p
- hsa-miR-548av-3p
- hsa-miR-548g-3p
- hsa-miR-5698
- hsa-miR-5699-5p
- hsa-miR-588
- hsa-miR-642a-5p
- hsa-miR-6515-3p
- hsa-miR-676-5p
- hsa-miR-6764-5p
- hsa-miR-6769b-3p
- hsa-miR-6794-5p
- hsa-miR-6798-5p
- hsa-miR-6846-3p
- hsa-miR-6870-5p
- hsa-miR-6878-5p
- hsa-miR-6890-3p
- hsa-miR-6892-3p
- hsa-miR-7111-5p
- hsa-miR-760
- hsa-miR-942-3p

microRNA set: SETD1A
